Organism: Mus musculus
Source: miEAA, NPInter mature

microRNAs (55):
- mmu-miR-1298-5p
- mmu-miR-130b-3p
- mmu-miR-140-5p
- mmu-miR-141-3p
- mmu-miR-142a-3p
- mmu-miR-143-3p
- mmu-miR-155-5p
- mmu-miR-182-5p
- mmu-miR-190a-5p
- mmu-miR-190b-5p
- mmu-miR-1962
- mmu-miR-200a-3p
- mmu-miR-200c-3p
- mmu-miR-205-5p
- mmu-miR-216a-5p
- mmu-miR-291a-3p
- mmu-miR-294-3p
- mmu-miR-295-3p
- mmu-miR-296-5p
- mmu-miR-299a-5p
- mmu-miR-299b-3p
- mmu-miR-301a-3p
- mmu-miR-301b-3p
- mmu-miR-302b-3p
- mmu-miR-302d-3p
- mmu-miR-320-3p
- mmu-miR-325-3p
- mmu-miR-33-5p
- mmu-miR-338-3p
- mmu-miR-340-5p
- mmu-miR-34b-5p
- mmu-miR-34c-5p
- mmu-miR-362-5p
- mmu-miR-370-3p
- mmu-miR-374c-5p
- mmu-miR-377-3p
- mmu-miR-425-5p
- mmu-miR-429-3p
- mmu-miR-449a-5p
- mmu-miR-449b
- mmu-miR-449c-5p
- mmu-miR-452-3p
- mmu-miR-489-3p
- mmu-miR-497a-5p
- mmu-miR-500-3p
- mmu-miR-532-5p
- mmu-miR-542-3p
- mmu-miR-544-5p
- mmu-miR-6341
- mmu-miR-6382
- mmu-miR-6389
- mmu-miR-668-3p
- mmu-miR-682
- mmu-miR-721
- mmu-miR-96-5p

microRNA set: Cml1
